AMINOCAPROIC ACID
Homo sapiens, Probes & Drugs

Targets (11):
- PTPN11 (protein tyrosine phosphatase non-receptor type 11): biochemical pActivity 5.0
- MEN1 (menin 1): biochemical pActivity 4.85
- LMNA (lamin A/C): biochemical pActivity 5.9
- PLG (plasminogen): binding agent, inhibitor; biochemical pActivity 4.4; drug target
- KMT2A (lysine methyltransferase 2A): biochemical pActivity 4.85
- PLAT (plasminogen activator, tissue type): antagonist
- SLC6A2 (solute carrier family 6 member 2): biochemical pActivity 4.69
- SLC6A3 (solute carrier family 6 member 3): biochemical pActivity 4.9
- RECQL (RecQ like helicase): biochemical pActivity 5.2
- LPA (lipoprotein(a)): other
- THRB (thyroid hormone receptor beta): biochemical pActivity 6.4
